Organism: Homo sapiens
Source: Probes & Drugs

Targets (4):
- CHRM1 (cholinergic receptor muscarinic 1): biochemical pActivity 6.69
- SLC6A2 (solute carrier family 6 member 2): biochemical pActivity 5.45
- SLC6A3 (solute carrier family 6 member 3): biochemical pActivity 7.38
- SLC6A4 (solute carrier family 6 member 4): biochemical pActivity 6.43

Compound: ICX5600016
